Set: Chondroitin sulfate biosynthesis
Species: Homo sapiens
Database: Harmonizome dataset Reactome Pathways 2024
Link: https://reactome.org/PathwayBrowser/#/R-HSA-2022870
Set type: pathway
Association: protein-pathway associations from curated pathways
Measurement: association by literature curation

Genes (20):
CHST15 CHPF2 CHST9 CSGALNACT2 BGN DCN CHST3 CHST13 CSPG4 CSPG5 CSGALNACT1 CHSY1 CHST12 NCAN VCAN CHPF CHST7 CHST11 CHSY3 BCAN
